# CRLF-CLCF1 complex

Organism: Bos taurus
Source: Gene Ontology annotations
Aspect: cellular component
Evidence codes: IEA electronic annotation

A heterodimeric protein complex that is composed of cardiotrophin-like cytokine factor 1 (product of the CLCF1 gene) and cytokine receptor-like factor 1 (product of the CRLF gene) and is secreted into the extracellular space. The CRLF-CLCF1 complex is a ligand for the ciliary neurotrophic factor (CNTF) receptor complex.

Genes annotated directly (1):
- CRLF1 (cytokine receptor like factor 1): part of, IEA

Identifier: GO:0097058
Parent terms: is a extracellular protein-containing complex
